Organism: Homo sapiens
Source: miEAA, NPInter mature

microRNAs (24):
- hsa-miR-143-3p
- hsa-miR-3166
- hsa-miR-376a-5p
- hsa-miR-1233-3p
- hsa-miR-3137
- hsa-miR-548k
- hsa-miR-4301
- hsa-miR-4305
- hsa-miR-19b-2-5p
- hsa-miR-922
- hsa-miR-198
- hsa-miR-374b-3p
- hsa-miR-2113
- hsa-miR-19b-1-5p
- hsa-miR-1225-3p
- hsa-miR-19a-3p
- hsa-miR-379-3p
- hsa-miR-411-3p
- hsa-miR-1305
- hsa-miR-298
- hsa-miR-28-3p
- hsa-miR-33a-3p
- hsa-miR-708-3p
- hsa-miR-587

microRNA set: C15orf48
